# ZNF322 (zinc finger protein 322)

Organism: Homo sapiens
Source: ChEA3 tissue library, lung
Content: genes co-expressed with the factor in samples of this tissue

Co-expressed genes (300):
SLC16A9, C1QTNF3-AMACR, SRD5A2, TAOK1, CASP8AP2, CLCA4, SP3P, XKRX, ZNF518A, CHSY3, FAM91A1, DPY19L4, ZNF512, STATH, SPOPL, ZMYM4, RPL23AP54, CSN1S1, YTHDF3, RP11-248C1.3, PARG, CCDC150P1, PARGP1, HMGN2P28, AQP2,
OR2A1, HAPSTR1, RPL23AP34, RNF186, OR7E101P, CTC-250P20.2, OR2A42, MRPL35P3, RP11-690I21.3, RP11-343C2.7, GPR79P, RP11-848G14.2, AC009120.3, PDXDC1, KCNJ13, CLDN34, OR8T1P, RP11-84A14.6, AC004381.8, XX-FW81066F1.2, OR5BK1P, AC131097.4, DEFB109B, RP11-141C7.2, RP11-741G21.1,
CTC-527H23.1, RP11-402G3.5, CCL27, CTD-2285G11.1, RP11-481L19.2, RP11-346J10.2, RP11-481L19.3, BMS1P7, CYP4A26P, RSU1P3, OR5BA1P, BCRP1, RP3-511B24.5, OR52H2P, RP11-266K4.1, RP13-210D15.4, RP11-508N22.9, OR5E1P, RP13-228J13.10, AC055876.1, RP1-172H20.4, RP11-113C12.4, LGALS9DP, OR10AB1P, TRIM26BP,
AC007283.4, OR5BT1P, HCG22, SMIM10L2B, RP11-368M16.7, PTP4A1P6, RP11-131M6.1, AC007272.3, SLC30A5, RANBP3L, GRIFIN, RP11-551L14.8, CTC-312O10.2, MED28P8, FXYD6-FXYD2, RP11-672F9.1, RP11-100G15.12, OR6U2P, RP11-303G3.6, NIPA2P1, ENPP7P5, RP11-403I13.4, BMS1P21, KRT18P60, FAM25A,
CSPG4P5, SPINK7, MBL3P, FAM25BP, BMS1P3, RP11-184J23.2, RP11-727A23.8, RP11-613H2.1, CCDC196, RP11-403I13.9, CALML3, RP5-937E21.8, IFITM4P, REG3G, OOSP1, AC073464.7, RP11-795F19.5, PFN1P4, GPAA1P1, ENPP7P4, TSSK1B, FAM74A3, COX7BP2, UGT2B17, PGBD4P3,
RP11-15B24.3, RP11-477J21.2, RP13-210D15.9, OR52V1P, RP11-1280N14.3, RP11-192N10.2, PFN1P3, NUP210P3, AC010642.2, AC005779.2, PDZK1P1, C14orf180, RP11-231C14.6, RP11-23J9.7, ETDB, HSD3BP5, RP11-586K12.13, RP11-644F5.15, BP-2171C21.2, SPATA20P1, RP11-815J4.6, RP11-274B21.13, ADH1A, VENTXP6, ENPP7P7,
AGAP13P, FOXS1, GS1-124K5.8, RP11-506K19.1, FAM238A, LY6L, RP11-382B18.5, OR2C3, RP11-752G15.4, AC243587.1, HMGN2P5, OR56B4, PCBP2P1, TMED6, CDK3, UGT2B10, IGHE, RP11-403P17.5, RBBP4P2, RP13-644M16.4, RP11-182J1.14, IMPA1P1, AL450992.6, AC018804.6, RP11-1281K21.2,
RP11-702H23.2, TMED11P, RP11-166N6.3, BMS1P4, MARK1, SIGLEC22P, ACSM5P1, CTD-2313N18.7, FAM151A, RHOXF1P1, KRTAP5-2, CYP2G1P, CREB1, AC144568.4, RP4-665N4.4, AC090774.2, RP5-1173I20.1, ANKRD62P1, ADAM21, GOLGA8M, RP11-346M5.1, RP11-146B14.1, TRIM2, CLCP1, PLGLB2,
PLGLA, PFN1P8, AC093063.2, KRT8P47, OR6E1P, RP11-157L3.6, PABPC5, RP11-1305N21.3, PPP1R2P4, HMGN2P38, KIAA0040, ADH1C, LINC02881, RP11-343C2.9, ZFP90, AC073135.8, CICP6, RP11-645C24.4, MRPS6P2, RP11-106M3.2, GLUD1P6, TUBA3E, RP11-605P22.1, TMPRSS11A, DEPTOR,
RP11-369J21.13, AC114737.3, RP11-123K3.4, BTNL10P, AL365273.1, CDC42BPA, DPPA2P4, SEC22B, CADM3, ACKR5, RP11-686G8.1, SMIM10L2A, DEFB109A, AC092835.2, RP11-74M13.5, TAS2R12P, HNRNPA1P62, TMEM61, RP11-23J9.6, PDE4DIPP4, HAND2, CTD-2649C14.1, RP11-402G3.3, RBMY1E, ZDHHC4P1,
LAP3, NUTF2P3, AC007389.1, TDH, RP11-576N17.3, SESN3, AC018735.1, DEFB109D, TSSK2, CYP4F25P, DPYS, AC213203.1, DPPA2P3, RP11-496H1.1, NT5C1B, RP4-614O4.11, CASP1P2, GLUD1P2, RP11-986G18.3, ZC3H11A, ENPP7P3, CDRT15, KRT6C, RPS21P4, RP11-322N21.2,
MYH7, AC005041.11, CTTNBP2NL, ENPP7P1, RP11-505K9.4, HMGN2P35, TNNI3K, VPS11, CDX1, RP11-340E6.1, RPL23AP51, RP11-697N18.3, RP11-295P9.13, RNASE2, AP005242.1, PTEN, REP15, PFN1P6, GCSHP3, RP11-124L9.6, RP11-342A23.1, HMGN2P15, ZNF705A, GUCY2C, ULK4P2
